# PMP2

Organism: Saccharomyces cerevisiae
Source: Enrichr library PPI Hub Proteins
Set type: proteins that physically interact with the named protein or belong to its complex
Resource: http://amp.pharm.mssm.edu/X2K

Genes (190):
SEC24, ERG24, GAS1, CAB3, SNX3, SNA3, ERP6, CAN1, SEC4, YPT32, OLE1, DRS2, TPO1, RET3, QDR3, QDR2, UIP4, FAA3, SEC62, TCB3, SNQ2, HYR1, COS1, FTH1, ERG4,
DOP1, SUR2, ARF3, SLC1, GPI11, DIP5, DAL5, ISC1, SPF1, OSH7, ARL1, DOS2, IZH4, TMS1, DCW1, WBP1, ERP5, VHS3, GPI8, EMP47, GPI17, AGP2, CBR1, GTT1, GAA1,
VMA6, SWP1, YPS3, NKP2, YCK1, PRM8, VMA13, NDC1, GPT2, PHO86, ERG5, SFT2, SDS23, SFB3, EMP70, LEM3, GPI13, CCW12, SPC1, ERV29, OST6, CHS7, HXT5, MSC7, TVP15,
STE24, TSC10, YPT31, TPO4, ERV41, GPX2, OSH2, PLM2, SND3, HNM1, ERS1, EPT1, SCS7, ERP4, YMD8, PKR1, CPT1, ILM1, ERG3, FTR1, FMP42, PPZ1, DPP1, ERJ5, CHO2,
FET3, ERV25, DAP1, VPS45, BAP2, RTN2, PDR5, SFK1, NSG1, SWH1, RBD2, GPT1, EHT1, YPC1, GEF1, ERG25, AKR1, CHO1, PIN2, AUR1, ORM2, HIP1, FET5, ALG6, SEC61,
EMC5, GOT1, LAC1, LCB4, FMP45, VPH1, PEX30, SNL1, VMA21, PEP1, SSH1, GUP1, ACB1, SLY1, ERP1, MUP1, CSG2, CAX4, ERG27, YPT6, ERG11, YPT1, HMG2, TRM1, GNP1,
PMC1, YDC1, ITR1, SOP4, ATG27, CHS1, CAB5, SMI1, KEX2, TPO2, IML2, YOP1, COS4, SPC2, SEY1, BSC6, VPS21, SNA4, FUI1, SAC1, ADP1, YCK2, NCP1, GAP1, HXT1,
SIS2, ERG26, BSD2, SHR3, DFG5, ESBP6, KEX1, MSC2, EMP46, CTR2, SNX4, ARF1, MCD4, PIS1, HSP30
